# GO0010518 positive regulation of phospholipase activity

Organism: Mus musculus
Source: miEAA, miRWalk GO mature

microRNAs (2):
- mmu-miR-758-3p
- mmu-miR-9-5p
